MP_ABNORMAL_ANAL_CANAL_MORPHOLOGY
Mus musculus, MSigDB 2026.2.Mm, Mammalian Phenotype Ontology

any structural anomaly in the terminal portion of the alimentary canal, which begins at the anorectal junction, where the rectal ampulla abruptly narrows as the alimentary canal pierces the pelvic diaphragm (levator ani), and ends at the anal verge, when the anoderm that lines the lower anal canal changes to hairy perianal skin; surrounded by the internal and external anal sphincters

Exact source: MP:0009053

Members (26):
Sp8, Dact1, Tmem132a, T, Chtop, Efnb2, Ripk4, Plg, Sestd1, Ift172, Gt(ROSA)26Sor, Trp63, Sfn, Shh, Gli3, Sall4, Pcsk5, 4933434E20Rik, Sall1, Wnt5a, Rad23b, Hoxd13, Gdf11, Nog, Crim1,
Hoxd12
